# PMC3086058__F1

Organism: Homo sapiens
Source: Harmonizome dataset PFOCR Pathway Figure Associations 2024
Set type: pathway
Association: protein-pathway associations extracted from figures in published literature
Measurement: association by literature curation

Representation of genes of the vascular endothelial growth factor (VEGF) signaling pathway and the sites at which bevacizumab, sorafenib, sunitinib, brivanib, and cilengitide are known to act (Pathway Figure Optical Character Recognition, )

Genes (15):
- CRK (CRK proto-oncogene, adaptor protein)
- CSK (C-terminal Src kinase)
- FGF2 (fibroblast growth factor 2)
- FLT1 (fms related receptor tyrosine kinase 1)
- FRS2 (fibroblast growth factor receptor substrate 2)
- GRB2 (growth factor receptor bound protein 2)
- KDR (kinase insert domain receptor)
- NOS3 (nitric oxide synthase 3)
- NRP1 (neuropilin 1)
- PIGF (phosphatidylinositol glycan anchor biosynthesis class F)
- RAF1 (Raf-1 proto-oncogene, serine/threonine kinase)
- SOS1 (SOS Ras/Rac guanine nucleotide exchange factor 1)
- TIMP3 (TIMP metallopeptidase inhibitor 3)
- VEGFA (vascular endothelial growth factor A)
- VEGFB (vascular endothelial growth factor B)

Study: PMC3086058
Link: https://pfocr.wikipathways.org/figures/PMC3086058__F1.html
